Transcription factor: ZNF586 (zinc finger protein 586)
Species: Homo sapiens
Database: ChEA3 tissue library, brain
Content: genes co-expressed with the factor in samples of this tissue

Co-expressed genes (300):
SAA3P, RP11-69I13.1, ATP5PBP1, ZNF221, SAR1A, IGF1, RDH16, ZNF233, WIZP1, ARHGAP15, GLYATL1, LDHAL6CP, POTEC, CLK1, IPO9, LPAR6, RP11-113K21.1, RP11-526A4.1, CTC-250P20.1, IL31, AKR1B15, NHERF4, TIGD1, ZNF286A, RP11-136I13.2,
GADL1, ANKRD10, HBP1, HTN1, MLLT10, WTAP, TOB1, APOL4, RP11-153M7.3, TRIM26, NXNL2, ACSM2A, TECRL, C18orf54, C9orf72, OR52V1P, POGZ, AKAP13, FAM76A, TCAF2, ZBTB48, C4BPB, IGKV2D-38, EPPIN, GS1-383H3.6,
HSPA8P13, ABO, ASB4, AP002962.1, NBPF10, MTF2, AC008072.1, DPYSL2, ANKRD20A19P, AC005517.3, RANBP17, TMEM182, FNIP1, TOR1AIP2, RP11-632C17__A.1, TRMT44, OLA1P3, XRRA1, LCLAT1, CTD-2014N11.2, RP11-484L7.2, PTBP2, CHD9, RP11-490K7.4, C3orf70,
CNOT9, MRPL42, CREB5, MCTP2, GALR1, AC006483.5, GCSAML, CYSLTR2, CFAP69, TRA2A, TRAPPC3L, MMS22L, ZC3H11D, TPH2, DCLRE1C, TGM5, TP53BP1, CSPG4P12, PARP15, CTD-2192J16.17, MYOM3, PHIP, LINC02898, CHKB, AGO3,
RP4-635E18.9, PGGT1B, ANKLE1, UGT1A7, PUS7L, NFIB, CTD-2554C21.2, H3-3B, DYNAP, WDPCP, THUMPD1, CSNK1A1, RP11-386I23.1, LCOR, BAG4, SULT1C5P, SPATA6L, TRPM7, CHP1, PDCD4, AL023806.1, RP11-455G16.1, ZNF471, ALPK1, HSD17B2,
CCDC125, EIF4E, TMCC1, TMEM154, RP11-572P18.1, CYSLTR1, FAM241A, RP11-749H20.3, ORC4, KLF12, ZNF562, TCF4, GGNBP1, EFCAB3, PCDHA4, LILRB4, RP11-460G11.2, SLC5A1, CLEC17A, HELB, EFHB, ZNF433, RGPD5, FGFR1OP2P1, KMT2E,
KCNE1, DDX5, TTC34, SSBP2, PRDM7, PCMTD2, SRSF6, KLHL28, INO80D, PTAR1, DIP2C-AS1, RSPRY1, KCNE4, DNAJB13, HMGB3P4, TMEM236, ZNF568, ASTN2, ZNF451, AC069063.2, ADGRD1, FRK, KMT2C, CTCFL, SLFN12L,
SF3B1, EYA3, TMEM33, XX-CR54.1, UBR2, ESR2, KYNU, SLC14A2, HTN3, RP11-203I2.2, TLK1, SRGAP2B, STMN1, USP3, SFT2D2, RPAP2, MCM6, RP11-511I11.2, SCAND3P1, ZNF638, OR4A14P, KLRB1, UHRF2, PIAS1, B4GALNT2,
FCRL1, FCRL5, NPAP1, ZNF410, KANSL1, ZNF605, FMO5, SOX9, CSTF1, MORC4, AC016292.3, ZSCAN30, TRIP11, TFAP2C, REST, RAD51B, FSIP2, RP11-16E23.4, INSL6, TSC22D2, CHORDC1, ARRDC3, THRAP3, CCNT1, C1orf56,
RASEF, SRSF10, NUDT16L2P, ASB3, RP1-76C18.1, RNLS, RP11-33B1.1, NDST4, TEX35, TGFBR1, CEP152, GFI1B, N4BP2L2, REV3L, PRR13P2, DMTF1, SLC22A25, ZPBP2, ZNF37A, NFIA, RPL7P52, UGT2A1, RP11-169L17.3, HSP90AB1, GAPDHP69,
JMJD1C, EYS, TNRC6B, PCMTD1, FAM234B, ZNF292, SBNO1, ZNF528, AOPEP, MAPK1IP1L, TNFRSF9, REXO1L1P, STAG3L2, SETBP1, RP11-641C17.4, MCOLN3, ERVW-1, ANXA8L1, XRCC4, TMC2, ABCA9, ZNF286B, OR2G1P, UBA6, ZNF670-ZNF695,
SAR1B, CFLAR, NUP155, CTB-51E13.1, ACSM3, PPP1CB, RP11-500M8.7, ZNF532, CLEC4E, ADNP, SYNE2, SACK1F, APELA, TMEM212, RP11-98J23.2, STT3A, ZNF571, FAM171B, CAPS2, ARL17B, AEBP2, KLRD1, TBC1D8, SCART1, ZNF700
